Set: nuclease activity
Species: Homo sapiens
Database: Harmonizome dataset GO Molecular Function Annotations 2015
Description: Catalysis of the hydrolysis of ester linkages within nucleic acids. (Gene Ontology, GO_0004518)
Link: http://amigo.geneontology.org/amigo/term/GO:0004518
Set type: molecular function

Genes (176):
ANG, RAD1, N4BP2, TDP2, LOC81691, REXO4, CNOT1, FANCM, NEIL1, EXOSC3, MRE11, TSN, DNASE1, NOCT, EXOSC8, AZGP1, DIS3L2, ENDOV, EXOSC2, EXD2, TDP1, RNASEK, FAN1, EXOSC6, ENDOG,
PAN3, ERI3, POP1, ERCC1, ZC3H12B, RAD50, HMGA2, APEX1, RNASE8, ENPP3, DNASE1L2, RPP25, RPS3, TSNAX, EME2, RPP40, SND1, POP7, XRN2, EXOG, RIDA, PPP1R8, APTX, SMUG1, NTHL1,
POP5, EXOSC4, CPSF3, RNASE4, PLD6, MRPL44, ERN2, EXOSC10, APLF, ERCC5, PARN, EXD1, USB1, RBBP8, RAD9A, EXOSC7, ASTE1, RNASEH2A, CNOT6, ISG20L2, ENPP2, EXOSC1, TATDN1, POP4, TSEN2,
EXOSC9, MBD4, PNKP, RAG1, POLD1, RNASE1, RPP21, DDX1, DNASE2, PMS2, RAD51C, TSEN15, DNASE1L3, PAN2, RNASE2, WRN, SMG6, G3BP1, XRCC3, ZC3H12A, ERI1, AEN, RNASE6, NEIL2, ERI2,
RNASE7, DROSHA, MUS81, PXDNL, ENDOD1, ELAC2, DIS3, XRN1, PGAP1, DIS3L, RPP30, TREX2, RCL1, RNASEH1, TSEN34, NME1, MGME1, EXD3, RNASEL, ALKBH1, ZC3H12C, PDE12, REXO2, NEIL3, REXO1,
RNASE3, ZRANB3, OGG1, CNOT8, SETMAR, TATDN2, ERCC4, DCLRE1B, ELAC1, HARBI1, ZC3H12D, RPP38, DCLRE1C, DCP2, TREX1, MEIOB, PNPT1, PELO, MAP1S, TEFM, DICER1, DFFB, AGO1, CNOT2, AGO2,
RNASET2, DNASE1L1, FEN1, DCLRE1A, TATDN3, DXO, DNASE2B, ERN1, CNOT7, EXO1, RNASE11, ISG20, DBR1, DGCR8, EXO5, ENPP1, ENDOU, DNA2, RNASEH2B, EXOSC5, POLG, GEN1, CNOT6L, APEX2, SLX4,
EME1
